Organism: Homo sapiens
Source: Harmonizome dataset GO Biological Process Annotations 2025
Set type: biological process
Association: gene-biological process associations from curated gene annotations
Measurement: association by literature curation

Genes (18):
- POLR2F (RNA polymerase II, I and III subunit F)
- TAF1C (TATA-box binding protein associated factor, RNA polymerase I subunit C)
- CEBPA (CCAAT enhancer binding protein alpha)
- POLR1D (RNA polymerase I and III subunit D)
- SPTY2D1 (SPT2 chromatin protein domain containing 1)
- UBTF (upstream binding transcription factor)
- TAF1B (TATA-box binding protein associated factor, RNA polymerase I subunit B)
- CAVIN1 (caveolae associated protein 1)
- POLR1G (RNA polymerase I subunit G)
- RRN3 (RNA polymerase I transcription factor RRN3)
- TAF1 (TATA-box binding protein associated factor 1)
- POLR2L (RNA polymerase II, I and III subunit L)
- POLR1H (RNA polymerase I subunit H)
- UBTFL1 (upstream binding transcription factor like 1)
- POLR1E (RNA polymerase I subunit E)
- TTF1 (transcription termination factor 1)
- TCOF1 (treacle ribosome biogenesis factor 1)
- GTF2H1 (general transcription factor IIH subunit 1)

Set: transcription by RNA polymerase I
Link: http://amigo.geneontology.org/amigo/term/GO:0006360
